ovarian dysgenesis 8
Xenopus laevis, Alliance of Genome Resources disease annotations

A 46 XX gonadal dysgenesis that has material basis in heterozygous mutation in the ESR2 gene on chromosome 14q23.

Identifier: DOID:0080500
Synonyms: ESR2-RELATED CONDITION; ODG8
Parent terms: is a autosomal dominant disease; is a 46 XX gonadal dysgenesis
Evidence codes: IEA electronic annotation

Associated genes (1):
- esr2.L (estrogen receptor 2 L homeolog): implicated via orthology, IEA based on ESR2 (Hsa)
